Organism: Rattus norvegicus
Source: Gene Ontology annotations
Aspect: biological process
Evidence codes: ISO sequence orthology

Genes annotated directly (1):
- Smpd3 (sphingomyelin phosphodiesterase 3): acts upstream of or within, ISO

GO term: polysaccharide transport
The directed movement of polysaccharides into, out of or within a cell, or between cells, by means of some agent such as a transporter or pore. A polysaccharide is a polymer of many (typically more than 10) monosaccharide residues linked glycosidically.
Identifier: GO:0015774
Parent terms: is a carbohydrate transport; part of polysaccharide localization
